Gene list: Stomach cancer (HP:0012126)
Species: Homo sapiens
Database: Enrichr library Human Phenotype Ontology
Set type: genes associated with a phenotype
Resource: http://www.human-phenotype-ontology.org/

Genes (9):
APC PIK3CA FGFR2 CHEK2 MUTYH KLF6 ERBB2 CASP10 IRF1
